Platanista gangetica: curated Gene Ontology annotations
Source: UniProt-GOA
Evidence codes: ISS sequence or structural similarity

mitochondrial inner membrane (cellular component, GO:0005743)
- MT-CYB (Cytochrome b): located in, ISS
